Gene list: abnormality of the tibia
Species: Homo sapiens
Database: Harmonizome dataset HPO Gene-Disease Associations
Description: Abnormality of the tibia (shinbone). (Human Phenotype Ontology, HP_0002992)
Link: http://compbio.charite.de/hpoweb/showterm?id=HP:0002992
Set type: phenotype
Association: gene-phenotype associations by mapping disease genes to disease phenotypes
Measurement: association by data aggregation

Genes (50):
- ATP7A (ATPase copper transporting alpha)
- BHLHA9 (basic helix-loop-helix family member a9)
- BMPR1B (bone morphogenetic protein receptor type 1B)
- CHD7 (chromodomain helicase DNA binding protein 7)
- CHST3 (carbohydrate sulfotransferase 3)
- CLCN5 (Cl-/H+ antiporter 5)
- COL10A1 (collagen type X alpha 1 chain)
- COL11A1 (collagen type XI alpha 1 chain)
- COL1A1 (collagen type I alpha 1 chain)
- COL1A2 (collagen type I alpha 2 chain)
- CYP27B1 (cytochrome P450 family 27 subfamily B member 1)
- CYP2R1 (cytochrome P450 family 2 subfamily R member 1)
- EIF4A3 (eukaryotic translation initiation factor 4A3)
- EXT1 (exostosin glycosyltransferase 1)
- EXT2 (exostosin glycosyltransferase 2)
- FGFR3 (fibroblast growth factor receptor 3)
- FLNA (filamin A)
- FLNB (filamin B)
- FNBP4 (formin binding protein 4)
- GDF5 (growth differentiation factor 5)
- GPC6 (glypican 6)
- HPGD (15-hydroxyprostaglandin dehydrogenase)
- HYLS1 (HYLS1 centriolar and ciliogenesis associated)
- IHH (Indian hedgehog signaling molecule)
- LIFR (LIF receptor subunit alpha)
- LMBR1 (limb development membrane protein 1)
- MIPOL1 (mirror-image polydactyly 1)
- MMP13 (matrix metallopeptidase 13)
- NEK1 (NIMA related kinase 1)
- NF1 (neurofibromin 1)
- P3H1 (prolyl 3-hydroxylase 1)
- PCNT (pericentrin)
- PCYT1A (phosphate cytidylyltransferase 1A, choline)
- PHEX (phosphate regulating endopeptidase X-linked)
- RBM8A (RNA binding motif protein 8A)
- RMRP (RNA component of mitochondrial RNA processing endoribonuclease)
- SEMA3E (semaphorin 3E)
- SETBP1 (SET binding protein 1)
- SHH (sonic hedgehog signaling molecule)
- SHOX (SHOX homeobox)
- SLC34A3 (solute carrier family 34 member 3)
- SLCO5A1 (solute carrier organic anion transporter family member 5A1)
- SMOC1 (SPARC related modular calcium binding 1)
- SOX9 (SRY-box transcription factor 9)
- SULF1 (sulfatase 1)
- TBXAS1 (thromboxane A synthase 1)
- TCTN3 (tectonic family member 3)
- VDR (vitamin D receptor)
- WNT7A (Wnt family member 7A)
- ZBTB16 (zinc finger and BTB domain containing 16)
